Organism: Homo sapiens
Source: Orphanet rare diseases and associated genes

Associated genes (1):
- ANKRD11 (ankyrin repeat domain 11): role in the phenotype, (not yet assessed)

Disease: 16q24.3 microdeletion syndrome
16q24.3 microdeletion syndrome is a recently described syndrome associated with variable developmental delay, facial dysmorphism, seizures and autistic spectrum disorder.
Identifier: ORPHA:261250
Parent terms: is a Partial deletion of the long arm of chromosome 16 syndrome
